# negative regulation of meiotic cell cycle

Organism: Homo sapiens
Source: Gene Ontology annotations
Aspect: biological process
Evidence codes: IDA direct assay; ISS sequence or structural similarity

Any process that stops, prevents or reduces the rate or extent of progression through the meiotic cell cycle.

Genes annotated directly (2):
- DUSP1 (dual specificity phosphatase 1): involved in, ISS
- NPPC (natriuretic peptide C): acts upstream of or within, IDA PMID:20947764

Further genes annotated to more specific terms (14):
CHFR, DMRT1, FBXO43, FBXO5, HORMAD1, HORMAD2, MOS, NANOS2, PDIK1L, PKMYT1, RAD1, STK35, TRIP13, TTK

Identifier: GO:0051447
Synonyms: down regulation of progression through meiotic cell cycle; down-regulation of progression through meiotic cell cycle; downregulation of progression through meiotic cell cycle; negative regulation of meiotic cell cycle progression; negative regulation of progression through meiotic cell cycle
Parent terms: is a negative regulation of cell cycle; is a regulation of meiotic cell cycle; is a negative regulation of reproductive process
Regulates: negatively regulates meiotic cell cycle
Child terms with annotated genes: negative regulation of meiotic nuclear division (8); negative regulation of meiotic cell cycle phase transition (6)
